Organism: Gallus gallus
Source: Gene Ontology annotations
Aspect: biological process
Evidence codes: IMP mutant phenotype

Genes annotated directly (1):
- SOX9 (SRY-box 9): involved in, IMP PMID:23382206

GO term: positive regulation of neural crest formation
Any process that increases the rate, frequency, or extent of neural crest formation. Neural crest formation is the formation of the specialized region of ectoderm between the neural ectoderm (neural plate) and non-neural ectoderm. The neural crest gives rise to the neural crest cells that migrate away from this region as neural tube formation proceeds.
Identifier: GO:0090300
Parent terms: is a positive regulation of epithelial to mesenchymal transition; is a regulation of neural crest formation
Regulates: positively regulates neural crest formation
